Organism: Schizosaccharomyces pombe
Source: Gene Ontology annotations
Aspect: molecular function
Evidence codes: IDA direct assay

Genes annotated directly (1):
- hat1: enables, IDA PMID:22771823

GO term: histone H4K12 acetyltransferase activity
Catalysis of the reaction: acetyl-CoA + histone H4 L-lysine (position 12) = CoA + histone H4 N6-acetyl-L-lysine (position 12).
Identifier: GO:0043997
Synonyms: histone acetylase activity (H4-K12 specific); histone acetyltransferase activity (H4-K12 specific); histone H4-K12 acetyltransferase activity; histone lysine N-acetyltransferase activity (H4-K12 specific)
Parent terms: is a histone H4 acetyltransferase activity
